Organism: Aspergillus nidulans FGSC A4
Source: Gene Ontology annotations
Aspect: biological process
Evidence codes: IBA biological aspect of ancestor

Genes annotated directly (1):
- ANIA_06740 (EXPERA domain-containing protein): involved in, IBA

GO term: regulation of intracellular lipid transport
Any process that modulates the frequency, rate or extent of the directed movement of lipids within cells.
Identifier: GO:0032377
Parent terms: is a regulation of lipid transport; is a regulation of intracellular transport
Regulates: regulates intracellular lipid transport
